Gene list: Regulation of Actin Filament-Based Movement (GO:1903115)
Species: Homo sapiens
Database: Enrichr library GO Biological Process 2026
Set type: genes annotated to a Gene Ontology biological process
Resource: http://www.geneontology.org/

Genes (11):
- ANK2 (ankyrin 2)
- MYBPC3 (myosin binding protein C3)
- MYLK2 (myosin light chain kinase 2)
- PDE4B (phosphodiesterase 4B)
- PDE4D (phosphodiesterase 4D)
- PDPN (podoplanin)
- PLN (phospholamban)
- SCN5A (sodium voltage-gated channel alpha subunit 5)
- SRI (sorcin)
- STC1 (stanniocalcin 1)
- SUMO1 (small ubiquitin like modifier 1)
